Relations of Homo sapiens SH3GL1P2 in curated interaction databases, through Pathway Commons

SH3GL1P2 interacts with VIRMA (BioGRID) [PMID 29507755].